Organism: Homo sapiens
Source: Harmonizome dataset DisGeNET Gene-Disease Associations
Set type: disease
Association: gene-disease associations curated from genetic association studies
Measurement: genetic association by data aggregation from genome-wide association and other genetic association studies

Genes (10):
FGFR1 IAPP IGF1 IGFBP4 LEP PAPPA2 PPY STC2 TAC3 VDR

Gene set: Hypothalamic Amenorrhea
Link: https://www.disgenet.org/browser/0/1/0/C0341862
